ETV5 (ETS variant transcription factor 5)
Homo sapiens, TransmiR v3, ChIP-seq

Level 1: binding at a predicted promoter (217):
hsa-let-7a-1 hsa-let-7d hsa-let-7f-1 hsa-mir-10396a hsa-mir-10525 hsa-mir-106b hsa-mir-1179 hsa-mir-1180 hsa-mir-1184-1 hsa-mir-1199 hsa-mir-12119 hsa-mir-12121 hsa-mir-12122 hsa-mir-12128 hsa-mir-12130 hsa-mir-12132 hsa-mir-12136 hsa-mir-1225 hsa-mir-124-3 hsa-mir-1243 hsa-mir-1255b-2 hsa-mir-1271 hsa-mir-1284 hsa-mir-1293 hsa-mir-1301
hsa-mir-1302-10 hsa-mir-1302-3 hsa-mir-130a hsa-mir-141 hsa-mir-153-1 hsa-mir-153-2 hsa-mir-1538 hsa-mir-181a-2 hsa-mir-181b-2 hsa-mir-197 hsa-mir-199b hsa-mir-200a hsa-mir-200b hsa-mir-200c hsa-mir-219a-1 hsa-mir-23a hsa-mir-23b hsa-mir-24-1 hsa-mir-24-2 hsa-mir-2467 hsa-mir-25 hsa-mir-26b hsa-mir-27a hsa-mir-27b hsa-mir-2861
hsa-mir-3064 hsa-mir-3124 hsa-mir-3137 hsa-mir-3145 hsa-mir-3148 hsa-mir-3150b hsa-mir-3154 hsa-mir-3159 hsa-mir-3171 hsa-mir-3180-1 hsa-mir-3180-2 hsa-mir-3180-3 hsa-mir-3180-4 hsa-mir-3180-5 hsa-mir-3183 hsa-mir-3184 hsa-mir-3190 hsa-mir-3193 hsa-mir-320e hsa-mir-326 hsa-mir-33b hsa-mir-3605 hsa-mir-3609 hsa-mir-3619 hsa-mir-3648-2
hsa-mir-3661 hsa-mir-3675 hsa-mir-3677 hsa-mir-3678 hsa-mir-3679 hsa-mir-3680-1 hsa-mir-3680-2 hsa-mir-378i hsa-mir-3913-1 hsa-mir-3913-2 hsa-mir-3927 hsa-mir-3928 hsa-mir-3941 hsa-mir-3960 hsa-mir-3976 hsa-mir-4285 hsa-mir-429 hsa-mir-4304 hsa-mir-4308 hsa-mir-4313 hsa-mir-4437 hsa-mir-4440 hsa-mir-4441 hsa-mir-4444-1 hsa-mir-4449
hsa-mir-4489 hsa-mir-4503 hsa-mir-4505 hsa-mir-4508 hsa-mir-4514 hsa-mir-4522 hsa-mir-4530 hsa-mir-4632 hsa-mir-4633 hsa-mir-4638 hsa-mir-4640 hsa-mir-4642 hsa-mir-4645 hsa-mir-4647 hsa-mir-4648 hsa-mir-4649 hsa-mir-4660 hsa-mir-4667 hsa-mir-4672 hsa-mir-4678 hsa-mir-4680 hsa-mir-4681 hsa-mir-4699 hsa-mir-4710 hsa-mir-4716
hsa-mir-4726 hsa-mir-4728 hsa-mir-4733 hsa-mir-4734 hsa-mir-4751 hsa-mir-4755 hsa-mir-4757 hsa-mir-4785 hsa-mir-4793 hsa-mir-4802 hsa-mir-4999 hsa-mir-5004 hsa-mir-5010 hsa-mir-5047 hsa-mir-5087 hsa-mir-5093 hsa-mir-5187 hsa-mir-5192 hsa-mir-5194 hsa-mir-548aq hsa-mir-548at hsa-mir-559 hsa-mir-564 hsa-mir-5684 hsa-mir-5690
hsa-mir-5692c-2 hsa-mir-5698 hsa-mir-5703 hsa-mir-5707 hsa-mir-5787 hsa-mir-591 hsa-mir-595 hsa-mir-606 hsa-mir-608 hsa-mir-6080 hsa-mir-6081 hsa-mir-612 hsa-mir-617 hsa-mir-618 hsa-mir-626 hsa-mir-632 hsa-mir-639 hsa-mir-6501 hsa-mir-6504 hsa-mir-6505 hsa-mir-6510 hsa-mir-6511a-2 hsa-mir-6513 hsa-mir-6515 hsa-mir-6529
hsa-mir-658 hsa-mir-6724-3 hsa-mir-6730 hsa-mir-6732 hsa-mir-6740 hsa-mir-6744 hsa-mir-6749 hsa-mir-6750 hsa-mir-6754 hsa-mir-6769b hsa-mir-6770-2 hsa-mir-6772 hsa-mir-6773 hsa-mir-6775 hsa-mir-6777 hsa-mir-6780b hsa-mir-6787 hsa-mir-6796 hsa-mir-6810 hsa-mir-6814 hsa-mir-6817 hsa-mir-6821 hsa-mir-6835 hsa-mir-6842 hsa-mir-6859-2
hsa-mir-6883 hsa-mir-6889 hsa-mir-7-2 hsa-mir-7-3 hsa-mir-7107 hsa-mir-7161 hsa-mir-761 hsa-mir-7703 hsa-mir-7846 hsa-mir-7854 hsa-mir-8075 hsa-mir-8076 hsa-mir-8082 hsa-mir-885 hsa-mir-93 hsa-mir-940 hsa-mir-9898

Level 2: binding at a promoter supported by high-throughput data (217):
hsa-let-7a-3, hsa-let-7b, hsa-let-7i, hsa-mir-103a-1, hsa-mir-103a-2, hsa-mir-1181, hsa-mir-1227, hsa-mir-1233-1, hsa-mir-1233-2, hsa-mir-1236, hsa-mir-1248, hsa-mir-126, hsa-mir-1268b, hsa-mir-1277, hsa-mir-1281, hsa-mir-1287, hsa-mir-1288, hsa-mir-1289-1, hsa-mir-1292, hsa-mir-1296, hsa-mir-1302-5, hsa-mir-1303, hsa-mir-1304, hsa-mir-1306, hsa-mir-1307,
hsa-mir-140, hsa-mir-146a, hsa-mir-148b, hsa-mir-1539, hsa-mir-186, hsa-mir-1908, hsa-mir-192, hsa-mir-194-2, hsa-mir-21, hsa-mir-223, hsa-mir-2277, hsa-mir-2278, hsa-mir-2909, hsa-mir-301a, hsa-mir-30b, hsa-mir-30d, hsa-mir-3115, hsa-mir-3116-1, hsa-mir-3122, hsa-mir-3128, hsa-mir-3136, hsa-mir-3140, hsa-mir-3142, hsa-mir-3153, hsa-mir-3157,
hsa-mir-3162, hsa-mir-3165, hsa-mir-3177, hsa-mir-3196, hsa-mir-3198-2, hsa-mir-3199-2, hsa-mir-320a, hsa-mir-33a, hsa-mir-3607, hsa-mir-3611, hsa-mir-3614, hsa-mir-3618, hsa-mir-3651, hsa-mir-3653, hsa-mir-3656, hsa-mir-3662, hsa-mir-375, hsa-mir-378d-2, hsa-mir-3912, hsa-mir-3916, hsa-mir-3926-1, hsa-mir-3940, hsa-mir-423, hsa-mir-4258, hsa-mir-4315-1,
hsa-mir-4315-2, hsa-mir-4422, hsa-mir-4434, hsa-mir-4435-1, hsa-mir-4435-2, hsa-mir-4438, hsa-mir-4448, hsa-mir-4453, hsa-mir-4467, hsa-mir-4485, hsa-mir-4506, hsa-mir-4512, hsa-mir-4515, hsa-mir-4517, hsa-mir-4519, hsa-mir-4534, hsa-mir-454, hsa-mir-4639, hsa-mir-4644, hsa-mir-4646, hsa-mir-4651, hsa-mir-4657, hsa-mir-4658, hsa-mir-4690, hsa-mir-4707,
hsa-mir-4720, hsa-mir-4721, hsa-mir-4723, hsa-mir-4727, hsa-mir-4730, hsa-mir-4748, hsa-mir-4750, hsa-mir-4761, hsa-mir-4763, hsa-mir-4765, hsa-mir-4775, hsa-mir-4777, hsa-mir-4779, hsa-mir-4782, hsa-mir-484, hsa-mir-499a, hsa-mir-5000, hsa-mir-5001, hsa-mir-5006, hsa-mir-5009, hsa-mir-5089, hsa-mir-5090, hsa-mir-5091, hsa-mir-5094, hsa-mir-548e,
hsa-mir-548o-2, hsa-mir-548u, hsa-mir-550a-2, hsa-mir-553, hsa-mir-558, hsa-mir-5581, hsa-mir-562, hsa-mir-5697, hsa-mir-580, hsa-mir-586, hsa-mir-611, hsa-mir-614, hsa-mir-621, hsa-mir-624, hsa-mir-628, hsa-mir-630, hsa-mir-636, hsa-mir-637, hsa-mir-638, hsa-mir-640, hsa-mir-644a, hsa-mir-6506, hsa-mir-6511a-1, hsa-mir-6511b-1, hsa-mir-6511b-2,
hsa-mir-6512, hsa-mir-6516, hsa-mir-659, hsa-mir-664a, hsa-mir-671, hsa-mir-6721, hsa-mir-6726, hsa-mir-6727, hsa-mir-6728, hsa-mir-6733, hsa-mir-6735, hsa-mir-6741, hsa-mir-6743, hsa-mir-6751, hsa-mir-6752, hsa-mir-6758, hsa-mir-6759, hsa-mir-6770-1, hsa-mir-6770-3, hsa-mir-6781, hsa-mir-6783, hsa-mir-6789, hsa-mir-6791, hsa-mir-6793, hsa-mir-6797,
hsa-mir-6798, hsa-mir-6799, hsa-mir-6802, hsa-mir-6803, hsa-mir-6804, hsa-mir-6805, hsa-mir-6806, hsa-mir-6812, hsa-mir-6816, hsa-mir-6820, hsa-mir-6823, hsa-mir-6824, hsa-mir-6826, hsa-mir-6831, hsa-mir-6833, hsa-mir-6837, hsa-mir-6838, hsa-mir-6844, hsa-mir-6847, hsa-mir-6850, hsa-mir-6851, hsa-mir-6852, hsa-mir-6853, hsa-mir-6854, hsa-mir-6855,
hsa-mir-6856, hsa-mir-6859-3, hsa-mir-6862-1, hsa-mir-6862-2, hsa-mir-6864, hsa-mir-6865, hsa-mir-6868, hsa-mir-6869, hsa-mir-6874, hsa-mir-6878, hsa-mir-6890, hsa-mir-6892, hsa-mir-7111, hsa-mir-762, hsa-mir-7851, hsa-mir-877, hsa-mir-922
